Jensen TISSUES
Organism: Homo sapiens
Source: Enrichr
Each entry lists genes or proteins expressed in a tissue or cell type.

sp95: KHDRBS2, KHDRBS3, SEMG1, SPAG1, KLK11, ACRBP
sw13: SYNM, VIM, PTN, BDP1, SMARCA4, PHYHIP
tn368: ANXA8L1, DMPK, ADCY4, GPR180, PALS2, HCFC1
tn5b14: TENM1, BEX3, HARS2, RGS16, BTN1A1, NADSYN1
tsA-201_cell: ASPN, CACNA1B, OPRL1, SCN4A, SLC26A5
wi38va13: KDSR, POLN, MKRN3, RAD18, NBPF10, RAD23B, MAGEL2
x63ag8.653: EMCN, TG, MUC8, TRDMT1, ART4, MUC12
